collagen binding (GO:0005518)
Danio rerio, FishEnrichr library GO Molecular Function 2018

Set type: genes annotated to a Gene Ontology molecular function

Genes (14):
adgrg6 ddr1 ddr2a ddr2b ddr2l ecm2 itgb1a itgb1b ppib sparc sparcl1 sparcl2 spock2 spock3
